GO term: regulation of receptor recycling
Species: Saccharomyces cerevisiae S288C
Database: Gene Ontology annotations
Description: Any process that modulates the frequency, rate, or extent of receptor recycling.
Identifier: GO:0001919
Parent terms: is a regulation of signaling; is a regulation of macromolecule metabolic process
Regulates: regulates receptor recycling
Aspect: biological process
Evidence codes: IEA electronic annotation

Genes annotated directly (1):
- MEH1 (Meh1p): involved in, IEA
